MSN_430, allen brain
Homo sapiens, Human Reference Atlas ASCT+B tables

Located in: gray matter of forebrain
Organ: allen brain
References: Siletti, Kimberly et al. 2022. "Transcriptomic diversity of cell types across the adult human brain." bioRxiv. https://doi.org/10.1101/2022.10.12.511898; https://doi.org/10.1101/2022.10.12.511898

Gene markers (2):
GABRG1, PENK
